Gene list: PMC8660805-41598 2021 3156 MOESM1 ESM.xlsx-TableS9-Table S9 Top 20 Hits From Targescan 7 2 The List Of Putative Targets Comprises 2522 Transcripts STK11 Is Highlighted In Yellow STK11
Species: Homo sapiens
Database: Enrichr library Rummagene kinases
Study: PMC8660805
Set type: gene sets mined from supplementary tables of open-access papers
Resource: https://rummagene.com/

Genes (18):
PABPC1L2B, EEF1A2, HDAC10, FAAP20, DLGAP4, PCSK1N, RFX1, PRSS22, CBARP, STK11, CRTC1, RAX, SCRT1, FKBP8, RENBP, VWA1, NRARP, GJD3
